# Med4 (mediator complex subunit 4)

Organism: Mus musculus
Source: RegNetwork

Targets (54):
Hdac3 Egr2 Med15 Pck1 Ncoa6 Cdk8 Ppargc1a Cd36 Med30 Med17 Med28 Lep Wnt10b Med18 Tbl1xr1 Med12 Med26 Lpl Ccnd3 Tgs1 Med13l Plin1 Wnt1 Smarcd3 Med19
Tnf Med7 Adipoq Med27 Med16 Rnf2 Fabp4 Med13 Med11 Tgfb1 Pparg Med21 Tfcp2l1 Thrap3 Med23 Med1 Cdk19 Cdk9 Cebpb Med14 Esrrb Ep300 Med25 Med31 Cebpa
Ncoa3 Med10 Rxra Klf4
